HNRNPU
Homo sapiens, miEAA, miRTarBase mature

microRNAs (119):
- hsa-miR-3163
- hsa-miR-198
- hsa-miR-3613-3p
- hsa-miR-410-3p
- hsa-miR-3154
- hsa-miR-4265
- hsa-miR-2467-3p
- hsa-miR-517b-3p
- hsa-miR-548aq-3p
- hsa-miR-26a-5p
- hsa-miR-5703
- hsa-miR-501-5p
- hsa-miR-6770-5p
- hsa-miR-27b-3p
- hsa-miR-3668
- hsa-miR-101-3p
- hsa-miR-517a-3p
- hsa-miR-34a-3p
- hsa-miR-655-5p
- hsa-miR-186-5p
- hsa-miR-7159-3p
- hsa-miR-6809-3p
- hsa-miR-329-5p
- hsa-miR-1185-2-3p
- hsa-miR-5683
- hsa-miR-548av-3p
- hsa-miR-1233-5p
- hsa-miR-548c-3p
- hsa-miR-19a-3p
- hsa-miR-615-3p
- hsa-miR-6505-3p
- hsa-miR-551b-5p
- hsa-miR-8085
- hsa-miR-4434
- hsa-miR-7160-5p
- hsa-miR-19b-3p
- hsa-miR-30a-3p
- hsa-miR-4663
- hsa-miR-3942-3p
- hsa-miR-5007-3p
- hsa-miR-3611
- hsa-miR-493-3p
- hsa-miR-6796-5p
- hsa-miR-620
- hsa-miR-4322
- hsa-miR-6086
- hsa-miR-642b-3p
- hsa-miR-190a-3p
- hsa-miR-3924
- hsa-miR-584-3p
- hsa-miR-149-5p
- hsa-miR-5094
- hsa-let-7b-3p
- hsa-miR-3662
- hsa-miR-517c-3p
- hsa-miR-6730-3p
- hsa-miR-5692a
- hsa-miR-4761-3p
- hsa-miR-30c-5p
- hsa-miR-4296
- hsa-miR-6732-3p
- hsa-miR-4648
- hsa-miR-4728-3p
- hsa-miR-4536-3p
- hsa-miR-4769-5p
- hsa-miR-3945
- hsa-miR-2113
- hsa-miR-5100
- hsa-miR-377-5p
- hsa-let-7f-2-3p
- hsa-miR-548g-3p
- hsa-miR-597-3p
- hsa-miR-3678-3p
- hsa-miR-6731-5p
- hsa-miR-7162-3p
- hsa-miR-30d-3p
- hsa-miR-30e-3p
- hsa-miR-1-3p
- hsa-miR-4516
- hsa-miR-548aj-3p
- hsa-miR-320e
- hsa-miR-4789-5p
- hsa-miR-4654
- hsa-miR-577
- hsa-let-7a-3p
- hsa-miR-539-5p
- hsa-miR-578
- hsa-miR-98-3p
- hsa-miR-6788-5p
- hsa-miR-4531
- hsa-let-7f-1-3p
- hsa-miR-7850-5p
- hsa-miR-942-3p
- hsa-miR-3133
- hsa-miR-6878-5p
- hsa-miR-30c-2-3p
- hsa-miR-6835-3p
- hsa-miR-5011-5p
- hsa-miR-548ae-3p
- hsa-miR-1185-1-3p
- hsa-miR-144-3p
- hsa-miR-17-5p
- hsa-miR-5010-3p
- hsa-miR-4753-3p
- hsa-miR-4277
- hsa-miR-642a-3p
- hsa-miR-8077
- hsa-miR-548x-3p
- hsa-miR-2117
- hsa-miR-1270
- hsa-miR-5689
- hsa-miR-6778-5p
- hsa-miR-16-1-3p
- hsa-miR-30c-1-3p
- hsa-miR-888-3p
- hsa-miR-6759-5p
- hsa-let-7c-3p
- hsa-miR-7-5p
- hsa-miR-1245b-3p
